Disease: nuclear type mitochondrial complex I deficiency 3
Species: Homo sapiens
Database: Rat Genome Database disease ontology annotations
Description: A nuclear type mitochondrial complex I deficiency that has material basis in homozygous or compound heterozygous mutation in the NDUFS7 gene on chromosome 19p13.3.
Identifier: DOID:0112093
Synonyms: MC1DN3; NDUFS7-RELATED CONDITION
Parent terms: is a autosomal recessive disease; is a nuclear type mitochondrial complex I deficiency
Evidence codes: IAGP association of genotype and phenotype

Genes annotated directly (1):
- NDUFS7 (NADH:ubiquinone oxidoreductase core subunit S7): IAGP from ClinVar; IAGP from OMIM; IAGP from ClinVar PMID:10330338; 3 more
